Organism: Homo sapiens
Source: Harmonizome dataset Pathway Commons Protein-Protein Interactions
Set type: interacting protein
Association: protein-protein associations from low-throughput or high-throughput protein-protein interaction data
Measurement: association by data aggregation

Genes (82):
ANAPC11, APC, ATF5, BORA, BTRC, CCNE1, CDC25A, CDK9, CDKN1B, CLPX, COPS4, CORO7, CREM, CSNK2A1, CSNK2B, CUL1, CUL3, DUSP1, EIF3K, FBXL2, FBXL3, FBXO32, FBXO4, FBXO7, FBXW11,
FBXW2, FBXW7, GNPDA1, GPRASP2, HIF1A, HINT1, HIVEP1, HIVEP2, ING4, ITCH, KEAP1, KRT79, MARCHF1, MARCHF2, MYBL2, MYOD1, NEDD4L, NEDD8, NFKBIA, NRDC, NRF1, NUDC, OGT, PIM1, PPARG,
PPP1CB, PPP1CC, PRKACA, RAD21, RAD23A, RBX1, RELA, RNF7, ROCK1, RPS27A, SERPINB4, SKP1, SKP2, SUMO2, SUN2, TBL1X, TIMM13, TMEM14C, TRIM21, TRIM28, TUBGCP2, TUBGCP3, UBA1, UBB, UBC,
USP47, USP5, VHL, WARS1, WWP2, ZFAND6, ZNRF1

Gene set: CDC34
cell division cycle 34. The protein encoded by this gene is a member of the ubiquitin-conjugating enzyme family. Ubiquitin-conjugating enzyme catalyzes the covalent attachment of ubiquitin to other proteins. This protein is a part of the large multiprotein complex, which is required for ubiquitin-mediated degradation of cell cycle G1 regulators, and for the initiation of DNA replication. [provided by RefSeq, Jul 2008] (NCBI Entrez Gene Database, 997)
Link: http://www.ncbi.nlm.nih.gov/gene/997
